Relations of Homo sapiens C1orf21 in curated interaction databases, through Pathway Commons

C1orf21 interacts with CENPM (BioGRID) [PMID 33961781]; CERS2 (BioGRID) [PMID 33961781]; CFTR (IntAct) [PMID 36012204]; CXADR (BioGRID) [PMID 34079125]; DPP4 (BioGRID) [PMID 34709727]; DRAM1 (IntAct/BioGRID) [PMID 25416956]; ESR1 (IntAct/BioGRID) [PMID 31527615]; FLOT2 (BioGRID) [PMID 33961781]; GJA1 (BioGRID) [PMID 34079125]; GJB7 (BioGRID) [PMID 33961781]; HRAS (BioGRID) [PMID 30639242]; KCNK3 (IntAct) [PMID 36012204]; KRAS (BioGRID) [PMID 34079125]; LYN (BioGRID) [PMID 34079125]; MAGEA3 (BioGRID) [PMID 33961781]; MOV10 (BioGRID) [PMID 22658674]; MTRF1 (BioGRID) [PMID 33961781]; NXF1 (BioGRID) [PMID 22658674]; PPP2CA (BioGRID) [PMID 33961781]; PPP2R1A (BioGRID) [PMID 33961781]; PPP2R1B (BioGRID) [PMID 33961781]; PPP2R5A (IntAct/BioGRID) [PMID 32296183, 33961781]; PPP2R5B (BioGRID) [PMID 33961781]; PPP2R5E (BioGRID) [PMID 33961781]; PRKN (BioGRID) [PMID 35256949].
C1orf21 interacts with RHOB (BioGRID) [PMID 34079125]; RHOG (BioGRID) [PMID 31871319]; RIGI (BioGRID) [PMID 32513696]; SHMT2 (BioGRID) [PMID 22658674]; SPATA7 (BioGRID) [PMID 33961781]; TMEM185A (IntAct/BioGRID) [PMID 26186194, 28514442, 33961781]; TRIM68 (BioGRID) [PMID 33961781].